MP_ABNORMAL_LY6C_LOW_MONOCYTE_NUMBER
Mus musculus, MSigDB 2026.2.Mm, Mammalian Phenotype Ontology

deviation in the number of monocytes that express low levels of Ly6C and low MHC class II that represent a subset of patrolling monocytes

Exact source: MP:0013024

Members (14):
- Arhgef1 (Rho guanine nucleotide exchange factor 1)
- Bach2 (BTB and CNC homology, basic leucine zipper transcription factor 2)
- Clpp (caseinolytic mitochondrial matrix peptidase proteolytic subunit)
- Cxcr2 (C-X-C motif chemokine receptor 2)
- Duoxa2 (dual oxidase maturation factor 2)
- Herc1 (HECT and RLD domain containing E3 ubiquitin protein ligase family member 1)
- Morrbid (myeloid RNA regulator of BCL2L11 induced cell death)
- Nr4a1 (nuclear receptor subfamily 4, group A, member 1)
- Pycr2 (pyrroline-5-carboxylate reductase family, member 2)
- Stim1 (stromal interaction molecule 1)
- Ticam1 (TIR domain containing adaptor molecule 1)
- Tmem127 (transmembrane protein 127)
- Trappc9 (trafficking protein particle complex 9)
- Wac (WW domain containing adaptor with coiled-coil)
